# Mouth Neoplasms

Organism: Rattus norvegicus
Source: Rat Genome Database disease ontology annotations
Evidence codes: IEP expression pattern; IMP mutant phenotype; ISO sequence orthology

Tumors or cancer of the MOUTH.

Genes annotated directly (64):
- Gapdh (glyceraldehyde-3-phosphate dehydrogenase): ISO from CTD PMID:15274141
- Pgam1 (phosphoglycerate mutase 1): ISO from CTD PMID:15274141
- Hoxd10 (homeo box D10): ISO from CTD PMID:22227861
- Kras (KRAS proto-oncogene, GTPase): ISO from CTD PMID:19435901
- Lgals7 (galectin 7): ISO from CTD PMID:15274141
- Tsc2 (TSC complex subunit 2): ISO from CTD PMID:18538015
- Ccr2 (C-C motif chemokine receptor 2): susceptibility, ISO PMID:21570337
- Dspp (dentin sialophosphoprotein): ISO from CTD PMID:21103065
- Akap11 (A-kinase anchoring protein 11): ISO PMID:15849745
- Cdkn2a (cyclin-dependent kinase inhibitor 2A): ISO from CTD PMID:24991542
- Ercc2 (ERCC excision repair 2, TFIIH core complex helicase subunit): susceptibility, ISO PMID:17290401
- Nras (NRAS proto-oncogene, GTPase): disease progression, IEP PMID:17708355
- Tiam1 (TIAM Rac1 associated GEF 1): ISO from CTD PMID:27862620
- Sfn (stratifin): ISO from CTD PMID:15274141
- Gpn1 (GPN-loop GTPase 1): ISO from CTD PMID:27749845
- Adh7 (alcohol dehydrogenase 7 (class IV), mu or sigma polypeptide): ISO from CTD PMID:18500343
- Adh1c (alcohol dehydrogenase 1C (class I), gamma polypeptide): ISO from CTD PMID:15138216
- Cldn1 (claudin 1): ISO from CTD PMID:33665778
- Anxa1 (annexin A1): ISO from CTD PMID:15274141
- Sod2 (superoxide dismutase 2): ISO from CTD PMID:12543247 | susceptibility, ISO PMID:21940907
- Hras (HRas proto-oncogene, GTPase): IEP PMID:19283661; ISO from CTD PMID:24224046
- Nat2 (N-acetyltransferase 2): susceptibility, ISO PMID:17290401
- Erbb3 (erb-b2 receptor tyrosine kinase 3): IEP PMID:17704947
- Lamc3 (laminin subunit gamma 3): ISO from CTD PMID:27749845
- Atp7b (ATPase copper transporting beta): ISO from CTD PMID:12509969
- Sirt3 (sirtuin 3): ISO from CTD PMID:21472714
- Hspb1 (heat shock protein family B (small) member 1): ISO from CTD PMID:15274141
- Umps (uridine monophosphate synthetase): ISO from CTD PMID:16757204
- Il18 (interleukin 18): ISO from CTD PMID:24349532
- Serpinb3 (serpin family B member 3): ISO from CTD PMID:15274141
- Ets1 (ETS proto-oncogene 1, transcription factor): disease progression, IEP PMID:17708355
- Anxa2 (annexin A2): ISO from CTD PMID:15274141
- Cyp1b1 (cytochrome P450, family 1, subfamily b, polypeptide 1): ISO from CTD PMID:22114726
- Mt1a (metallothionein 1a): ISO from CTD PMID:17418620
- Mgmt (O-6-methylguanine-DNA methyltransferase): ISO from CTD PMID:24991542
- Ndrg1 (N-myc downstream regulated 1): ISO from CTD PMID:22972152
- Fubp1 (far upstream element binding protein 1): ISO PMID:32481602
- Rack1 (receptor for activated C kinase 1): ISO from CTD PMID:15274141
- Anxa5 (annexin A5): ISO from CTD PMID:15274141
- Hoxa5 (homeo box A5): ISO from CTD PMID:22227861
- Xrcc1 (X-ray repair cross complementing 1): susceptibility, ISO PMID:17290401
- Hspa8 (heat shock protein family A (Hsp70) member 8): ISO from CTD PMID:15274141
- Tsc1 (TSC complex subunit 1): ISO from CTD PMID:18538015
- Icam1 (intercellular adhesion molecule 1): ISO from CTD PMID:24069166
- Fga (fibrinogen alpha chain): ISO from CTD PMID:16239339
- Hmgcs2 (3-hydroxy-3-methylglutaryl-CoA synthase 2): ISO from CTD PMID:27816970
- Eno1 (enolase 1): ISO from CTD PMID:15274141
- Hoxd11 (homeobox D11): ISO from CTD PMID:22227861
- Mrpl13 (mitochondrial ribosomal protein L13): ISO from CTD PMID:15274141
- Ppia (peptidylprolyl isomerase A): ISO from CTD PMID:15274141
- Tpi1 (triosephosphate isomerase 1): ISO from CTD PMID:15274141
- Tp53 (tumor protein p53): IEP PMID:17595763; ISO PMID:16778087; ISO from CTD PMID:19435901; 1 more
- Ptk2 (protein tyrosine kinase 2): ISO from CTD PMID:25199511
- Erbb2 (erb-b2 receptor tyrosine kinase 2): IEP PMID:17704947
- Ccl2 (C-C motif chemokine ligand 2): ISO from CTD PMID:25199511
- Cbr3 (carbonyl reductase 3): ISO PMID:19088887
- Nampt (nicotinamide phosphoribosyltransferase): ISO from CTD PMID:28501332
- Vdac2 (voltage-dependent anion channel 2): ISO from CTD PMID:15274141
- Clptm1l (CLPTM1-like): ISO from CTD PMID:27749845
- Plau (plasminogen activator, urokinase): ISO PMID:15356878
- Pik3ca (phosphatidylinositol-4,5-bisphosphate 3-kinase, catalytic subunit alpha): ISO from CTD PMID:24224046
- Cryab (crystallin, alpha B): ISO from CTD PMID:15274141
- Prtfdc1 (phosphoribosyl transferase domain containing 1): ISO from CTD PMID:17599052
- Ptgs2 (prostaglandin-endoperoxide synthase 2): IMP PMID:20051374; ISO from CTD PMID:12969226

Shown not to apply (1):
- Ccl2 : no association, ISO PMID:21570337

Further genes annotated to more specific terms (195):
Ctnnd1, Gstp1, Cdkn2b, Tet2, En1, Vegfc, Ddr1, Cdc73, Mir222, Btk, Il13ra2, Ptpn13, Neto2, Mcph1, Bst2, Sdha, Skp2, Angpt1, Pdzk1, Fgf8, Fosl2, Plag1, Il33, Serpine1, Notch1,
Barhl2, Slc3a2, Tinf2, Adipoq, Mtus1, Nuf2, Axin2, Map2k4, Vcan, Gstt1, Terc, Jak3, Wnt5b, Sox11, Atp6v1c1, Irx4, Vegfa, Hes1, Calr, Fancb, Arid2, Slc24a3, Ifng, Arpc1b, Ada,
Igfbp2, Homer3, Il1rl1, Hp, Rad21, Camk2n1, Cav2, Cdkn1a, Isyna1, Gja1, Angpt2, Aqp3, Azgp1, Mir187, Fancl, Flt3, Mir155, Fat1, Birc2, Il2, Junb, Il10, Slc7a5, Mark2, Egfr,
Birc3, Zcchc8, Cyp2e1, Wdpcp, Slc7a11, Ogg1, Fancg, Mir20a, Tnf, Krt5, Dock6, Prkd1, Rela, Dnmt3b, Kdr, Hgf, Wnt11, Top2a, Il1b, Il6, Sox2, Bcl11a, Atm, Anxa7, Axin1,
Krt14, Brinp3, Prdx2, Sod3, Cyp1a1, Ager, Ttr, Agap2, Abl1, Pecam1, Slc1a5, Gas6, Fosl1, Jag1, Aqp1, Jun, Fanci, Bhlhe41, Naip6, Gins2, Bcl2, Snai1, Efnb2, Igf1, St3gal4,
Chaf1b, Fgfr3, Uchl1, Gpx1, Dtl, Dkc1, Tyms, Fos, Cbx2, Bub1b, Gpx4, Krt15, Son, Fancc, Mmp9, Mlc1, Mir31, Aspm, Mthfr, Daxx, Aldh1a1, Sox4, Ezh2, Gas2, Birc5,
Met, Marcks, Pot1, Bcl2l1, Cyp24a1, Itgb4, Serpinf1, Gucy1a1, Ddr2, Gsk3b, Chrnb4, Erbb4, Cdh1, Mir221, Plcg1, Pcsk1n, Mier2, Stat3, Rbfox2, Jund, Tlr5, Kmt2d, Fanca, Brinp2, Ptgis,
Fgfr4, Fancm, Gon4l, Fancf, Ca12, Gstm1, Efhd1, H2ax, Ddx3x, Pten, Pik3r1, Pygb, Ccnd1, Espl1, Ptgs1, Dapk1, Cers1, Fosb, Tert, Rictor

Identifier: DOID:9007364
Synonyms: Cancer of Mouth; Cancer of the Mouth; Mouth Cancer; Mouth Cancers; Mouth Neoplasm; Oral Cancer
Parent terms: is a mouth disease; is a Head and Neck Neoplasms
Child terms with annotated genes: oral cavity cancer (141); Salivary Gland Neoplasms (56); Tongue Neoplasms (72); Lip Neoplasms (3); oral mucosa leukoplakia (18)
